Organism: Homo sapiens
Source: Human Protein Atlas

Genes (240):
TULP1, BEST2, TIPE3, PI4K2A, SPATA2L, FLVCR2, ELMOD1, RAPGEF4, MYO7B, NPAS1, STK10, LCE1E, STRA8, MICALL1, TM7SF2, MAP3K9, LIPN, RNF227, SPRR5, EPPK1, CRCT1, KLHL18, SMAP2, IFFO2, CTSH,
CYSRT1, SEMA4D, KRT23, GAL3ST3, INTS5, DLX6, TIGD5, ZBTB7B, UBL7, ABCA12, LCE2A, SREBF2, CSNK2A2, C10orf95, ZNF408, KCTD17, RAB11FIP4, SLC37A2, BTBD16, TMEM86A, LCE1F, CNFN, IGSF22, GAN, ETV7,
LCE6A, USP2, AP2A1, GCOM1, IL36B, NCCRP1, CAPN15, LYPD5, TNNC1, CEP170B, IL36RN, HAL, RPS6KA4, TMEM125, NHSL3, KIF13B, RHBG, CHRM4, UPK1A, STK40, CTNNBIP1, PSCA, RNF223, CYB561D1, SGPL1,
CORO2A, WFDC12, MUL1, CLDN4, BTC, GRM2, AQP9, RNASE7, HPGD, SACK1G, CES4A, EPN3, ALOXE3, RNPEPL1, CDK5R1, HPS6, ESYT3, LCE1B, SLC46A2, GSX2, SLC49A3, LCE1D, ASPHD2, C8orf74, RNF225,
LCE1A, MAPKAPK3, NFE2, GPRIN2, VPS51, CGN, PLEKHM1, BTBD9, ARHGEF18, GCSAM, ALOX12B, LCE2C, N4BP1, SEMA4G, MGAT4B, TPRN, PLCXD1, WIPI2, EREG, PSG7, ELOVL1, GUCA2B, CPM, KLK5, C6orf15,
GDF7, CDH4, CALML5, RAB11FIP1, INPP5K, FGF22, VAT1, TOM1, APOLTP, ABHD12, PPL, UBASH3B, GSDMA, LCE1C, CLN8, NLRP10, AHNAK2, RPTOR, GPLD1, TMPRSS13, CLDN23, DGAT2, IDE, B3GNT3, IL37,
TEAD4, ARHGEF10L, VIL1, SMPD1, DDA1, KLF16, PCSK6, FAM25A, CYP26B1, CCDC120, FAM110A, KIAA0513, GAS7, CLP1, FBRS, LCE2D, CYP4F22, CHRNE, ERBB3, TMPRSS11F, GCC1, KIF1C, TBCC, RXRA, PTK2B,
PDZD7, TRIM62, LCE5A, SDCBP2, HMOX1, SAPCD1, MARCHF3, PHETA1, EPS8L1, NKPD1, GBA1, SLC10A3, LOC102723971, NOX1, SEMA7A, NCS1, XKRX, HSPB8, RUNDC3A, ASGR2, SACK1F, ARG1, TMPRSS7, CDSN, FCHO1,
C8orf90, SPTLC3, FLG, EIF1AD, SMPD3, FLG2, N4BP3, ANKRD2, TREX2, LORICRIN, TRIB3, DYNLRB1, KPRP, SPNS2, CDC34, SERPINB8, ABHD8, LCE4A, KLK9, SFT2D2, EGR3, ATG2A, DNAJC5, KPLCE, TOM1L2,
TEX264, NECTIN1, ANXA9, LCE2B, C5orf46, ACP7, SPAG1, TYRO3, PSAPL1, ABHD12B, ARFGAP2, PLCD3, PCDH1, MAP1LC3A, KCTD4

Gene class: Skin - Keratinocyte (granular) (cell type enriched in tissue)
